# beta-D-galactose catabolic process via UDP-galactose, Leloir pathway

Organism: Rattus norvegicus
Source: Gene Ontology annotations
Aspect: biological process
Evidence codes: IBA biological aspect of ancestor; IEA electronic annotation; ISO sequence orthology

The chemical reactions and pathways resulting in the breakdown of beta-D-galactose, via the intermediate UDP-galactose.

Genes annotated directly (6):
- Gale (UDP-galactose-4-epimerase): involved in, IBA; ISO
- Galk1 (galactokinase 1): involved in, IEA; ISO
- Galm (galactose mutarotase): acts upstream of or within, ISO | involved in, IBA; ISO
- Galt (galactose-1-phosphate uridylyltransferase): involved in, IBA; ISO
- Mgat1 (alpha-1,3-mannosyl-glycoprotein 2-beta-N-acetylglucosaminyltransferase): acts upstream of or within, ISO
- Pgm1 (phosphoglucomutase 1): involved in, ISO

Identifier: GO:0033499
Synonyms: galactose breakdown via UDP-galactose; galactose catabolism via UDP-galactose; galactose degradation via UDP-galactose; Leloir Pathway
Parent terms: is a galactose catabolic process; is a organophosphate metabolic process; is a carbohydrate derivative metabolic process
